# sucrose transport

Organism: Aspergillus nidulans FGSC A4
Source: Gene Ontology annotations
Aspect: biological process
Evidence codes: IEA electronic annotation

The directed movement of sucrose into, out of or within a cell, or between cells by means of some agent such as a transporter or pore. Sucrose is the disaccharide fructofuranosyl-glucopyranoside.

Genes annotated directly (2):
- ANIA_02982 (putative sucrose transporter): involved in, IEA
- ANIA_02289 (putative sucrose transporter): involved in, IEA

Identifier: GO:0015770
Parent terms: is a disaccharide transport
